abnormal small intestinal villus morphology
Mus musculus (genes given as human orthologs), Harmonizome dataset MPO Gene-Phenotype Associations

any structural anomaly of the tiny hair-like projections that protrude from the inside of the small intestine that contain blood vessels that capture digested nutrients that are absorbed through the intestinal wall; the villi increase the absorptive surface area of the small intestine by approximately 30-fold (Mammalian Phenotype Ontology, MP_0008108)

Link: http://www.informatics.jax.org/searches/Phat.cgi?id=MP:0008108
Set type: phenotype
Association: gene-phenotype associations from phenotyping studies of knockout mice
Measurement: association by various assays depending on phenotype

Genes (33):
- ANGPT2 (angiopoietin 2)
- BRCA1 (BRCA1 DNA repair associated)
- CLDN15 (claudin 15)
- CRB3 (crumbs cell polarity complex component 3)
- CX3CR1 (C-X3-C motif chemokine receptor 1)
- E2F4 (E2F transcription factor 4)
- ENPP7 (ectonucleotide pyrophosphatase/phosphodiesterase 7)
- EP300 (EP300 lysine acetyltransferase)
- EPCAM (epithelial cell adhesion molecule)
- EZR (ezrin)
- FOXL1 (forkhead box L1)
- HR (HR lysine demethylase and nuclear receptor corepressor)
- IGF2BP1 (insulin like growth factor 2 mRNA binding protein 1)
- KLF5 (KLF transcription factor 5)
- LIPA (lipase A, lysosomal acid type)
- MAN2C1 (mannosidase alpha class 2C member 1)
- MCM2 (minichromosome maintenance complex component 2)
- MYC (MYC proto-oncogene, bHLH transcription factor)
- MYO1A (myosin IA)
- PDGFA (platelet derived growth factor subunit A)
- PDGFC (platelet derived growth factor C)
- PPARGC1A (PPARG coactivator 1 alpha)
- RAB8A (RAB8A, member RAS oncogene family)
- RC3H1 (ring finger and CCCH-type domains 1)
- RUNX1T1 (RUNX1 partner transcriptional co-repressor 1)
- SAV1 (salvador family WW domain containing protein 1)
- SLC22A4 (solute carrier family 22 member 4)
- TDP2 (tyrosyl-DNA phosphodiesterase 2)
- TGFB2 (transforming growth factor beta 2)
- TGFB3 (transforming growth factor beta 3)
- THRA (thyroid hormone receptor alpha)
- TNS3 (tensin 3)
- WASF1 (WASP family member 1)
